Relations of Homo sapiens SYP in MSigDB transcription factor motif sets, through Pathway Commons

SYP has its expression controlled by BACH1; BACH2; JUN; NR3C1.